U87MG-central nervous system
Homo sapiens, Enrichr library Achilles fitness

Set type: genes whose shRNA knockdown changes the fitness of a cancer cell line more than in other lines
Resource: http://www.broadinstitute.org/achilles

Fitness increased (121):
- MON1B (MON1 vesicular trafficking associated B)
- TAF3 (TATA-box binding protein associated factor 3)
- HHEX (hematopoietically expressed homeobox)
- RABIF (RAB interacting factor)
- DRD4 (dopamine receptor D4)
- HNRNPK (heterogeneous nuclear ribonucleoprotein K)
- NCOA2 (nuclear receptor coactivator 2)
- HOXA13 (homeobox A13)
- G3BP1 (G3BP stress granule assembly factor 1)
- DHX8 (DEAH-box helicase 8)
- EEF2 (eukaryotic translation elongation factor 2)
- ATP6V0C (ATPase H+ transporting V0 subunit c)
- SLC23A1 (solute carrier family 23 member 1)
- MAD1L1 (mitotic arrest deficient 1 like 1)
- ANXA8 (annexin A8)
- AP2S1 (adaptor related protein complex 2 subunit sigma 1)
- RABEP1 (rabaptin, RAB GTPase binding effector protein 1)
- SPR (sepiapterin reductase)
- RPAP1 (RNA polymerase II associated protein 1)
- RBBP4 (RB binding protein 4, chromatin remodeling factor)
- BAAT (bile acid-CoA:amino acid N-acyltransferase)
- BAZ2B (bromodomain adjacent to zinc finger domain 2B)
- TDRD9 (tudor domain containing 9)
- ZKSCAN4 (zinc finger with KRAB and SCAN domains 4)
- MAN2B2 (mannosidase alpha class 2B member 2)
- ANXA8L1 (annexin A8 like 1)
- RBM10 (RNA binding motif protein 10)
- NUP205 (nucleoporin 205)
- MED26 (mediator complex subunit 26)
- MOCS2 (molybdenum cofactor synthesis 2)
- H2AC6 (H2A clustered histone 6)
- STRN4 (striatin 4)
- ZNF729 (zinc finger protein 729)
- KIF5B (kinesin family member 5B)
- POLR2F (RNA polymerase II, I and III subunit F)
- SLAMF7 (SLAM family member 7)
- PCDHGA5 (protocadherin gamma subfamily A, 5)
- LRRFIP2 (LRR binding FLII interacting protein 2)
- TP53RK (TP53 regulating kinase)
- RANBP1 (RAN binding protein 1)
- TGM5 (transglutaminase 5)
- RAB10 (RAB10, member RAS oncogene family)
- TSTD2 (thiosulfate sulfurtransferase like domain containing 2)
- MUC7 (mucin 7, secreted)
- MYL12B (myosin light chain 12B)
- OSGEP (O-sialoglycoprotein endopeptidase)
- FBXO21 (F-box protein 21)
- POLR2A (RNA polymerase II subunit A)
- BPTF (bromodomain PHD finger transcription factor)
- TUBGCP3 (tubulin gamma complex component 3)
- PSMC4 (proteasome 26S subunit, ATPase 4)
- HEY2 (hes related family bHLH transcription factor with YRPW motif 2)
- DHX16 (DEAH-box helicase 16)
- TCF20 (transcription factor 20)
- OR2L13 (olfactory receptor family 2 subfamily L member 13)
- ZBTB22 (zinc finger and BTB domain containing 22)
- GLYCTK (glycerate kinase)
- CAD (carbamoyl-phosphate synthetase 2, aspartate transcarbamylase, and dihydroorotase)
- GPN3 (GPN-loop GTPase 3)
- EIF2S2 (eukaryotic translation initiation factor 2 subunit beta)
- CHFR (checkpoint with forkhead and ring finger domains)
- OGG1 (8-oxoguanine DNA glycosylase)
- OIT3 (oncoprotein induced transcript 3)
- PCDH17 (protocadherin 17)
- CLCA1 (chloride channel accessory 1)
- KCNJ15 (potassium inwardly rectifying channel subfamily J member 15)
- DHX37 (DEAH-box helicase 37)
- HOXA9 (homeobox A9)
- VTI1A (vesicle transport through interaction with t-SNAREs 1A)
- IKBKG (inhibitor of nuclear factor kappa B kinase regulatory subunit gamma)
- ACTB (actin beta)
- ZNF560 (zinc finger protein 560)
- DNAJB12 (DnaJ heat shock protein family (Hsp40) member B12)
- POLR2C (RNA polymerase II subunit C)
- FUBP1 (far upstream element binding protein 1)
- TAP2 (transporter 2, ATP binding cassette subfamily B member)
- TRIM63 (tripartite motif containing 63)
- CCNI (cyclin I)
- SNRPD1 (small nuclear ribonucleoprotein D1 polypeptide)
- SIAE (sialic acid acetylesterase)
- SMAD4 (SMAD family member 4)
- GLRX2 (glutaredoxin 2)
- GTF3C4 (general transcription factor IIIC subunit 4)
- ADH1A (alcohol dehydrogenase 1A (class I), alpha polypeptide)
- BCLAF3 (BCLAF1 and THRAP3 family member 3)
- PSMD11 (proteasome 26S subunit, non-ATPase 11)
- H2AC17 (H2A clustered histone 17)
- FAU (FAU ubiquitin like and ribosomal protein S30 fusion)
- SULT4A1 (sulfotransferase family 4A member 1)
- THAP12 (THAP domain containing 12)
- MXI1 (MAX interactor 1, dimerization protein)
- PRSS30P (serine protease 30, pseudogene)
- NUP93 (nucleoporin 93)
- DLX6 (distal-less homeobox 6)
- ZBTB40 (zinc finger and BTB domain containing 40)
- LIMD1 (LIM domain containing 1)
- AHCYL1 (adenosylhomocysteinase like 1)
- MT1F (metallothionein 1F)
- LTB4R (leukotriene B4 receptor)
- KRT1 (keratin 1)
- AUP1 (AUP1 lipid droplet regulating VLDL assembly factor)
- EIF4E (eukaryotic translation initiation factor 4E)
- PPP1R10 (protein phosphatase 1 regulatory subunit 10)
- CSE1L (chromosome segregation 1 like)
- TGIF2 (TGFB induced factor homeobox 2)
- SCAP (SREBF chaperone)
- TFPI (tissue factor pathway inhibitor)
- NRG1 (neuregulin 1)
- NUP58 (nucleoporin 58)
- MKRN1 (makorin ring finger protein 1)
- ZC3H18 (zinc finger CCCH-type containing 18)
- MAN2B1 (mannosidase alpha class 2B member 1)
- EFCAB11 (EF-hand calcium binding domain 11)
- PSMB6 (proteasome 20S subunit beta 6)
- COPZ1 (coat protein complex I subunit zeta 1)
- CYBA (cytochrome b-245 alpha chain)
- SLC30A7 (solute carrier family 30 member 7)
- CBLL2 (Cbl proto-oncogene like 2)
- STX6 (syntaxin 6)
- PRPF18 (pre-mRNA processing factor 18)
- BHLHE22 (basic helix-loop-helix family member e22)

Fitness decreased (73):
- HOXC5 (homeobox C5)
- ALX3 (ALX homeobox 3)
- NECTIN4 (nectin cell adhesion molecule 4)
- ABHD14A (abhydrolase domain containing 14A)
- PLXNA4 (plexin A4)
- THADA (THADA armadillo repeat containing)
- CD47 (CD47 molecule)
- BMP2K (BMP2 inducible kinase)
- TRIM7 (tripartite motif containing 7)
- AGTRAP (angiotensin II receptor associated protein)
- XBP1 (X-box binding protein 1)
- ALDH1A3 (aldehyde dehydrogenase 1 family member A3)
- IL25 (interleukin 25)
- IKZF2 (IKAROS family zinc finger 2)
- VN1R1 (vomeronasal 1 receptor 1)
- TAS2R45 (taste 2 receptor member 45)
- RARS2 (arginyl-tRNA synthetase 2, mitochondrial)
- EPS8 (EGFR pathway substrate 8, signaling adaptor)
- POLR3B (RNA polymerase III subunit B)
- CDH5 (cadherin 5)
- TMX3 (thioredoxin related transmembrane protein 3)
- RAB5B (RAB5B, member RAS oncogene family)
- STAT5A (signal transducer and activator of transcription 5A)
- CYP3A4 (cytochrome P450 family 3 subfamily A member 4)
- AHCTF1 (AT-hook containing transcription factor 1)
- CCL21 (C-C motif chemokine ligand 21)
- PRDM5 (PR/SET domain 5)
- ISCU (iron-sulfur cluster assembly enzyme)
- GPR143 (G protein-coupled receptor 143)
- ZNF79 (zinc finger protein 79)
- SULT1C4 (sulfotransferase family 1C member 4)
- OTX2 (orthodenticle homeobox 2)
- ANK1 (ankyrin 1)
- FBXL2 (F-box and leucine rich repeat protein 2)
- HTR1E (5-hydroxytryptamine receptor 1E)
- DRC8 (dynein regulatory complex subunit 8)
- ABCB5 (ATP binding cassette subfamily B member 5)
- PLPP1 (phospholipid phosphatase 1)
- CEACAM6 (CEA cell adhesion molecule 6)
- TNK2 (tyrosine kinase non receptor 2)
- ZNF362 (zinc finger protein 362)
- NDST1 (N-deacetylase and N-sulfotransferase 1)
- NUDT9 (nudix hydrolase 9)
- GATA6 (GATA binding protein 6)
- MICU3 (mitochondrial calcium uptake 3)
- MS4A4A (membrane spanning 4-domains A4A)
- TXNDC17 (thioredoxin domain containing 17)
- SRP9 (signal recognition particle 9)
- MAP3K7 (mitogen-activated protein kinase kinase kinase 7)
- OR56B1 (olfactory receptor family 56 subfamily B member 1)
- GATM (glycine amidinotransferase)
- GUCY2F (guanylate cyclase 2F, retinal)
- NDUFC2-KCTD14 (NDUFC2-KCTD14 readthrough)
- PDE6B (phosphodiesterase 6B)
- PDE3A (phosphodiesterase 3A)
- GPR65 (G protein-coupled receptor 65)
- IFT54 (intraflagellar transport 54)
- MEF2A (myocyte enhancer factor 2A)
- SKA2 (spindle and kinetochore associated complex subunit 2)
- GDPD5 (glycerophosphodiester phosphodiesterase domain containing 5)
- HSDL2 (hydroxysteroid dehydrogenase like 2)
- PRKAR2A (protein kinase cAMP-dependent type II regulatory subunit alpha)
- SPOCK3 (SPARC (osteonectin), cwcv and kazal like domains proteoglycan 3)
- TUSC3 (tumor suppressor candidate 3)
- CDC42 (cell division cycle 42)
- NDUFS1 (NADH:ubiquinone oxidoreductase core subunit S1)
- TAOK1 (TAO kinase 1)
- ITGB3BP (integrin subunit beta 3 binding protein)
- MAPT (microtubule associated protein tau)
- APLP1 (amyloid beta precursor like protein 1)
- LEPROT (leptin receptor overlapping transcript)
- INSM2 (INSM transcriptional repressor 2)
- API5 (apoptosis inhibitor 5)
